# GPI-anchor biosynthesis

Organism: Homo sapiens
Source: Human Protein Atlas

Genes (25):
- PIGX (phosphatidylinositol glycan anchor biosynthesis class X)
- PIGP (phosphatidylinositol glycan anchor biosynthesis class P)
- PIGQ (phosphatidylinositol glycan anchor biosynthesis class Q)
- PIGN (phosphatidylinositol glycan anchor biosynthesis class N)
- PIGZ (phosphatidylinositol glycan anchor biosynthesis class Z (Gwada blood group))
- PIGF (phosphatidylinositol glycan anchor biosynthesis class F)
- PIGO (phosphatidylinositol glycan anchor biosynthesis class O)
- CWH43 (cell wall biogenesis 43 C-terminal homolog)
- PIGS (phosphatidylinositol glycan anchor biosynthesis class S)
- PIGT (phosphatidylinositol glycan anchor biosynthesis class T)
- PIGW (phosphatidylinositol glycan anchor biosynthesis class W)
- PGAP3 (post-GPI attachment to proteins phospholipase 3)
- PGAP2 (post-GPI attachment to proteins 2)
- GPAA1 (glycosylphosphatidylinositol anchor attachment 1)
- PIGY (phosphatidylinositol glycan anchor biosynthesis class Y)
- PIGB (phosphatidylinositol glycan anchor biosynthesis class B)
- PIGM (phosphatidylinositol glycan anchor biosynthesis class M)
- PIGL (phosphatidylinositol glycan anchor biosynthesis class L)
- PIGC (phosphatidylinositol glycan anchor biosynthesis class C)
- MPPE1 (metallophosphoesterase 1)
- PIGA (phosphatidylinositol glycan anchor biosynthesis class A)
- PIGG (phosphatidylinositol glycan anchor biosynthesis class G (EMM blood group))
- PIGV (phosphatidylinositol glycan anchor biosynthesis class V)
- PIGK (phosphatidylinositol glycan anchor biosynthesis class K)
- PIGU (phosphatidylinositol glycan anchor biosynthesis class U)
